# STK3

Organism: Homo sapiens
Source: Harmonizome dataset Pathway Commons Protein-Protein Interactions
Set type: interacting protein
Association: protein-protein associations from low-throughput or high-throughput protein-protein interaction data
Measurement: association by data aggregation

serine/threonine kinase 3. This gene encodes a serine/threonine protein kinase activated by proapoptotic molecules indicating the encoded protein functions as a growth suppressor. Cleavage of the protein product by caspase removes the inhibitory C-terminal portion. The N-terminal portion is transported to the nucleus where it homodimerizes to form the active kinase which promotes the condensation of chromatin during apoptosis. Multiple transcript variants encoding different isoforms have been found for this gene. [provided by RefSeq, Jan 2012] (NCBI Entrez Gene Database, 6788)

Genes (1071):
NF1, PRKAR2A, ECPAS, SDHA, KYAT3, PHB2, RPL12, TNRC6B, MAP2K2, ZDHHC17, U2AF2, PSMA2, CPEB4, RPS25, R3HDM2, CLTA, LARP1, MYL6, RRP1, HSPH1, NEDD4, PLOD3, TRA2A, LYZ, UBA52,
ATG4B, PDHB, PLEKHA7, YBEY, PRDX3, HNRNPK, HDAC7, KRT7, DYNC1LI2, GCN1, CDC42EP1, DDB1, CNKSR1, NSUN4, KIF2A, LRRC47, MPDZ, DENND3, DNAJA3, CYFIP2, KRT1, MYCBP2, TUBGCP2, FUBP3, PSMD11,
SPRR2E, GRWD1, DDX1, DDAH2, TAFAZZIN, AMY1A, RPL22, RPN1, KIF7, EMILIN3, SRP9, ENO2, CAMKK2, IGF2BP3, HSPA1L, CAPZB, GANAB, CAT, WDR48, KLHL12, GTF2I, MARK1, DDX20, ERP44, HSD17B10,
NUMA1, VAPB, KRT14, FLNA, DDX24, STRN3, HNRNPH1, TFG, SRSF2, UBE2L3, RPS13, WNK1, GPC4, GAPVD1, SF3B2, KRT24, KRT76, EEF1A1, NOP2, EXOSC2, MRPS9, COX11, MBP, ALG13, RPSA,
SHMT1, APOB, PSMA4, SSB, RUVBL1, DHX8, KLB, INA, DDX6, YWHAB, HNRNPU, AMOT, ANAPC1, MTHFD1L, LRRK2, PHGDH, JUP, ERC1, PRKAG2, LARS1, CCT4, CAMK2D, PKP4, UNC45A, EIF3G,
KPNB1, LGALS3BP, PSMC6, KRT9, CHLSN, MRPS11, SNRPD3, RPS5, ELOB, FBXW11, ZFP36L2, FAM91A1, DMTN, SARS2, RPS15A, XRCC6, KRT8, THAP12, CLPB, DENND4A, ADAM22, SEC23A, CKB, STRBP, RAN,
NEK9, CCDC6, DNAJC7, NAP1L1, KRT77, MAP1A, EPB41L3, RARS1, DLST, EIF3A, PDXK, RAF1, PRPF39, RPN2, FREM1, PPP2R5D, EPPK1, ANXA1, NRF1, RPL4, GABARAP, HNRNPD, COPB1, NEK2, RPL15,
FBXL16, PSMC5, GMPS, GNL3, SLC16A1, CAD, MCM3, RPS21, TUBA1C, FGFR1OP2, PABPC4, POLR1C, CLINT1, CSNK2A2, RASSF6, GSK3B, EIF3L, DYNLL1, MPP1, PPP1CC, DENND1A, AGO3, STIP1, HSPD1, HSP90AB1,
EDC3, CDC25C, CCNT1, CHEK1, PER1, TUBB3, C1QBP, CDC5L, TIMM50, MOB1A, EEF1D, DCD, SH3GLB2, LRCH1, HNRNPAB, DDX3X, PPA1, STK38L, SSR4, SHKBP1, ATP5F1B, THOC6, RBBP7, AHCY, LATS1,
TMED10, RRBP1, KIRREL1, TMLHE, AHCYL2, ABHD10, RAD54L2, ARAF, CUL2, PDIA4, GOLGA2, EEF1B2, CDK18, HSPA7, IQCB1, PFKFB2, FUNDC1, RPS18, EEF2, DDX21, PABPC1, PRPF4, MAP3K2, H2BC21, CDC45,
RPL21, AIMP2, HSP90AB2P, AHNAK, DOCK6, PPP6R3, SNRPE, SMARCA4, VAPA, CHTOP, MOB4, IRS2, CEP170B, CARM1, CNTROB, ASAH1, PDPK1, HNRNPM, ANKRD52, KIAA0930, BUB3, CUL9, PPP6R2, TANC2, UNK,
STXBP4, YWHAH, SEC24C, SRGAP2, SF3B1, PRPF6, MARK3, ENO1, CASP3, KRT71, CEP78, TBKBP1, SF3B4, PI4KB, RBM15, IQGAP1, DNAJA1, PRMT1, NCOA5, RNPS1, GAPDH, BIRC6, USP54, STRIP1, LLGL1,
HNRNPL, RPLP1, XRN2, PDCD6IP, PRPF8, CEP72, EEF1A2, SRPX, TMED2, ABL1, RPL38, KRT78, DENND4C, XPO6, PATJ, SEC24B, TSPYL1, BLTP3B, FLNC, NME1, POFUT2, RPL7, XRCC5, MARK2, RAB3GAP1,
RPTN, TCEAL2, DSC1, TUBA1B, RAB3GAP2, CIZ1, HSPA6, TMED9, RPS6KA4, CCT8, GEMIN5, LRCH2, WDR5, SAMD4A, PCNA, NEB, CDK17, SURF4, SAMD4B, DOCK8, RPS24, RPL36A, SIKE1, CCT3, HSPA9,
NDUFS2, YWHAE, CFL1, PRDX2, SH3PXD2A, COPE, HADHA, BAIAP2, DDR1, PFN1, NUDT1, YAP1, MYH9, RBM14, TMA16, AURKB, FOXK1, RASSF2, RAB11FIP1, YBX3, KRT6A, GBP2, CALML3, PUM1, RPS26,
SNTB2, CPNE1, NONO, MCCC2, AFDN, CAVIN1, HDAC4, PRKACA, ANKRD28, HGS, GRB2, MIA3, TP53BP2, RANGAP1, IQGAP2, DNAJA2, RPS3, CLASP1, PKM, PIK3C2A, KTN1, GTF3C1, BAD, MICU2, SAMHD1,
KEAP1, SGPL1, MMP2, MAT2A, OAT, SIK2, EIF3I, ZNF326, PLEKHA5, SLC25A5, RPS3A, SET, PRDX4, YWHAG, MAPK8, VIPAS39, CYP2C8, BLOC1S5, NUAK1, GABARAPL1, ITPRIP, TUFM, H1-2, SAFB2, PPM1H,
IARS1, GPRC5A, AGO2, SHROOM3, PARP8, TIA1, TECR, ANP32A, PSMD13, ATP5F1C, SACK1H, RAB11FIP2, FLG2, MTREX, PLOD1, B2M, KRT27, GEMIN4, DDX17, TMEM109, MICU1, SNX22, NAT10, TRAP1, RPL14,
PIGK, PAICS, LNX2, AGO1, RBM39, TPD52L1, PRMT5, DLAT, SH3RF3, DDX5, KIF1C, HADHB, HNRNPDL, EIF3H, PKN1, RPL13, PLK1, TUBA4A, HDAC6, CTPS1, NUP210, SUB1, DOK1, PKN2, RPL18A,
ORM2, DDOST, PHLDB2, S100A8, HUWE1, RPL37A, FAM199X, HNRNPH2, KRT19, RAPGEF6, SYK, MAP1LC3A, CDK16, SERBP1, HNRNPA0, ATG7, MATR3, RPL17, HSP90AA1, ULK3, PSMD1, NQO2, NIP7, EIF4G1, KPNA2,
RPS20, AIMP1, CLTCL1, RPS8, FAM110C, PRKAA1, KHDRBS1, HNRNPCL1, HMMR, NCKAP1, RPL35A, GLO1, RPS7, DSP, GOLGB1, GSTP1, AMPD1, CTTNBP2NL, H1-1, MAP4K4, GGH, RUNDC3B, FOXK2, RAB8A, ATP5F1A,
AGL, MOV10, HDAC5, LAGE3, NCKIPSD, ERLIN2, PURA, EIF4EBP1, SRSF10, PSMB1, HSPE1, RBM22, SF3B3, NELFB, RBMXL2, TMEM160, IGF2BP1, SCRIB, FYCO1, AHSA1, PRKAG1, SIPA1L3, CRNN, HNRNPR, SNRPG,
PSMD4, RAD50, RPL23, MRPL40, EIF5A, ATG5, EZR, AMPD2, TBC1D1, KRT10, DNAJC13, PPP6R1, CKAP4, HNRNPA2B1, PRPF38B, TAOK1, TUBB2A, RTCB, RPS29, SACK1B, ASPH, THOC2, YAE1, CRTC3, SORBS2,
STK33, SNTB1, DAZAP1, STRN, S100A9, NFKB1, DYNC1H1, RPL10, XPO1, RPL6, KIF2C, RPL7A, LMNA, TNRC6A, HSPA4, ACTA2, PSMB5, DYNC1I2, TXN, RTKN, MTA2, GIGYF2, PCMT1, TRIM28, TBC1D4,
STAU1, LAMB2, EIF3C, NSUN2, NUP214, RPS14, LIMA1, TUBB1, PTPN14, YME1L1, HNRNPC, PSMA7, TUBB4B, TBK1, CCDC138, MOB1B, CYLD, SSBP1, KHSRP, TAF15, RPS4X, KIF1B, RPL13A, HTATSF1, SNRNP200,
NBR1, KRT75, RPL23A, KLC2, CSE1L, RPL18, PSMD12, ACTL6A, MCC, PARS2, MLEC, VPS13B, MAP1B, MTHFD1, KRT18, PIM1, DHX15, KLC4, MRE11, LATS2, VIM, AP2M1, CSNK1E, AP2A1, PPFIA1,
PRKCA, RPS27, RCC2, PRKAA2, SNRPD2, PEF1, COL8A1, SYNCRIP, DGAT2L7P, CALCOCO2, MAP1LC3C, NIPSNAP1, BMP2K, GAK, RPS17, PTPN13, RBMX, ACOX1, FOXO3, FAM110B, PSMA6, UBC, TNK1, CTNND1, TCP1,
MRPS14, RPS23, ZSWIM8, NAV1, KLHDC3, NSMAF, PEX19, MVP, DNAJC10, CAMKK1, OSBPL8, SLC25A3, RALGPS2, TPR, MAP2K1, HSP90B1, ACTBL2, GART, SNRPB, HSPA5, ALYREF, COPB2, ARFGEF2, PRKCSH, ABLIM1,
MAP3K11, CPSF6, RPS16, HSPB1, GYS1, SH3RF1, SMC2, HNRNPH3, RAE1, SMC4, RICTOR, RUVBL2, RPL11, SNRPA1, RASSF1, HLA-H, HNRNPUL1, MAST2, KARS1, APOBEC3B, AGRN, TSC2, PSMD3, STRN4, REEP4,
CALR, SERPINB12, FASN, CSTB, PKP2, BAG4, LRCH3, SRSF1, STK10, PDIA6, SNRPC, NEFM, RPS19, CEP170, RPS10, HACD3, KRT80, LUZP1, AAK1, MTMR12, MSH6, GSN, ZNF207, ZC3H7A, PUF60,
IQSEC1, GPI, RPS11, RASSF5, BCAP31, CORO1C, TUBB, RASSF4, MAP4, FBXO22, TUBB6, SMARCC2, GLG1, HSPA1B, TARDBP, RPL27, ATG4A, PRDX1, PSMD2, KIAA0753, MET, SRSF3, GRIP1, KRT73, SACK1D,
GARRE1, EEA1, PPIA, FUS, RPS6KA6, SRSF4, IKBKE, HELZ, MELK, DDX41, SF3A1, NADK, YLPM1, DVL2, SPTAN1, CPVL, RPL8, TUBA3C, CAPRIN1, HNRNPUL2, PSMC1, AKAP9, CALU, NRDC, MTAP,
PRDX6, MAPK14, USP9X, NIPSNAP2, SLMAP, PSMC4, SRRT, RPS6KA3, PSMC3, KRT16, KRT13, ARG1, TBC1D22B, SNRNP40, MAP7D1, MOB2, CAMK2G, VCP, HNRNPA3, ACTB, SNRPD1, KRT5, PRKDC, ACACA, ABCD3,
SRSF9, ALB, RPL3, EEF1G, FER, FLG, FLNB, GLMN, DST, SULT2A1, EIF3D, H4C6, PDCD6, KRT17, ALDH1B1, HSD17B4, NPM1, PRKAB1, TMX1, MAP1LC3B, PLEC, KRT15, COPA, TRIM32, NUP88,
TTC28, CDK3, SEC16A, CPAP, EXOSC10, CCT7, PPFIBP1, SRPK1, RBBP6, CEP85, PRKCI, RPL27A, CSTA, PPP2R1A, AHCYL1, ACTN4, ATG16L1, POLR1A, ZCCHC8, GABARAPL2, LTV1, DSG1, HNRNPA1, RPLP0, SPTBN1,
LIMD1, TRIM41, KIFBP, RASAL2, EWSR1, EXO1, AZI2, DOCK11, UPF1, RPS6, GFAP, DOCK7, DOCK1, HNRNPF, RPS2, CLASP2, RBM3, SRSF7, SNX24, GDI1, PPP6C, PPL, KIAA1671, CBL, CCT5,
TTN, MARS1, RPS12, CCT6A, ILF2, BEND5, EIF4ENIF1, MYO1B, TP53BP1, BRAF, EIF3E, PAK4, SEC13, TNK2, DAP3, RPL10A, TBC1D22A, HSPA4L, DARS1, USP8, OFD1, CAMK1D, AP2B1, KCTD12, IPO7,
ANXA2, LARP4B, SNX5, TNPO1, FARP2, ERH, MARK4, TGM3, MAP1S, CSNK1D, NUDT21, RPL31, HRNR, VPS33B, USP9Y, LMO7, SQSTM1, SRRM2, RPLP2, MYBBP1A, KRT2, IRS4, STK4, ATG3, EPRS1,
ARHGEF2, PSMB4, PCM1, CLTC, SIK3, PRPF19, DIP2B, TRIM21, AIFM1, AKT1, RPS28, RPS6KA1, STOX2, KCNH2, HSPA8, ENPP1, R3HDM1, EIF3F, CDC37, QARS, ILF3, SPR, GSK3A, MDN1, SNRPB2,
SLC25A6, CCT2, RPS9, EPDR1, PHAX, PRKAB2, KSR1, EFTUD2, C18orf32, SORBS1, SLC25A13, NELFA, ACOT8, STAM, SAV1, DYNC1LI1, EIF3B, TIAL1, TBC1D5, SEC61A1, CRTC2, YBX1, RASSF3, PFKP, RBM12B,
AGAP3, ZNF638, GMDS, SAFB, RCBTB1, DHX9, ELAVL1, ITGB4, YWHAZ, CHMP2A, RBM15B, XPNPEP3, PRKCD, HDAC1, PTBP1, PIBF1, ATP1A1, IGF2BP2, MRPL38, HERC2, TRMT61B, CACYBP, HMGB1, RPL24, ATP2A2,
RPL30, GIGYF1, TWNK, CSNK2A1, MRPS22, NUCLEOLIN, COXFA4, NDUFA5, IDS, IPO11, EIF4E2, TANK, RPL5, FAM120A, RANBP2, MIF, CRY1, EIF5A2, WWTR1, F8, TNIK, RACK1, PTK2B, PHB1, AURKA,
CRLF3, UTRN, NYNRIN, ALDH3A2, PSMC2, KRT6B, STRAP, ANKRD44, LUC7L2, NEK1, SFPQ, DLD, HEBP1, SRP14, YWHAQ, EGFR, KRT4, RPL19, MDH2, GTF3C3, FLII

Link: http://www.ncbi.nlm.nih.gov/gene/6788
